Organism: Homo sapiens
Source: ChEA3 tissue library, hematopoietic
Content: genes co-expressed with the factor in samples of this tissue

Co-expressed genes (300):
SEPTIN14P21, KIR2DL4, NANOGP6, TAS2R42, CFAP276, AF131216.1, RP11-583F24.4, RP11-277P12.6, TECTA, SEPTIN14P2, SIRPG, SEPSECS, CKAP2P1, GH1, RP11-1324A7.2, CLCP1, TPRX1P1, CHEK2P4, AC090955.5, NUP210P2, OR5G3, CEACAM7, RP11-811O14.1, B3GNT2P1, HSFY2,
AC112220.2, TRBJ1-2, KPLCE, GLT8D2, KRT18P35, UBE2FP3, RP1-137F1.3, IGHVIII-47-1, GARIN5A, DDHD2, PGAM1P11, RP5-1061H20.3, DDX4, USH2A, BUB1P1, KCTD9P5, AC073987.2, RNF19BPX, CTD-2538G9.3, AP000568.2, RP11-672A2.7, RP4-733B9.1, KB-1433G4.1, AC108059.1, IGLVV-66,
RPL10P5, DEFB115, SLC6A2, RP11-536C10.26, RPS12P15, ARAP2, RP11-662I13.1, IGLVI-38, RP11-183C12.1, FAHD2CP, RP11-318G8.1, PACS2, ENTHD1, OR7E108P, MED29, RP11-359B20.5, ZNF148, LL0XNC01-37G1.2, CHEK2P5, MTF1, MUC17, RP11-1G11.2, RP11-344A7.1, RP11-44N12.4, AC087163.3,
RPL7AP56, KLRC2, IFNWP5, RP11-751K21.1, ENO1P2, TFAP2E, KLRC4-KLRK1, FGF3, OR11H4, RP11-363G10.3, TOM1, BSX, RP11-561C5.1, GPR153, GOLGA6B, RBM4B, COMMD2, KIF2B, RP1-34B20.19, AC093899.3, DEFB133, SMIM12P1, LRRC37A6P, SRSF3, BAGE5,
STAMBPL1, RP11-763B22.3, SLC68A1, CCDC178, RP11-186O14.7, IL6RP1, RP11-503I22.2, RP11-760D2.4, AP000647.3, CYCSP26, GPN2, RP11-301G23.1, ITGAX, RP11-328L11.1, GRPEL1, AIFM1P1, HIGD1AP11, NGEF, PRAMEF33, RAC1P5, NOS2P2, RP11-237P21.1, AC144838.2, OR4F13P, MMP11,
GPAA1P2, LACTB, RP11-642E20.2, OR5AO1P, AC008171.1, EML3, SAP30BP, ZNF317, VWA8P1, TRBJ1-3, SNRPGP12, RP11-571I18.2, AC006994.3, AFG3L2P1, EMP1, IER3IP1, IGBP1P3, RP11-415H23.4, ANKRD20A2P, CRBN, RP11-290L1.4, TMEM62, SNX1, RP11-108M9.5, SETP16,
REC114, ZDHHC2, MAPDA, RP11-48L13.1, SLURP1, SMIM23, KY, TMEM108, SPTAN1, ZNF276, AC138028.1, ARHGAP19, RPL35AP19, PSMC6, ZNF124, USP6NL, PILRB, ALG1L2, RP11-181C21.4, VN2R10P, IFIT2, RP11-136B18.1, CTC-554D6.1, KLRC3, TMEM50B,
GPATCH3, FOXH1, ZNF625-ZNF20, FO538757.2, RP11-1348G14.7, RP11-764I5.1, HPS6, PRTN3, SEMA3A, BOLA1, RPS6P21, HMGN1P36, ARPIN-AP3S2, RP11-815J4.7, LMCD1, CTD-2132H18.3, USP4, AICDA, ZNF84, RP11-54O7.10, DNAH14, FRG2IP, CDHR2, NGRN, SHROOM1,
IFIH1, ARMCX6, RPS29P6, NFATC2, KIF13B, CLUHP3, FOXR2, SIGLEC21P, ITGB3BP, CTSW, SMKR1, RPL10AP1, SLF1, ZSWIM6, TAB1, FAM197Y4, VN1R65P, SEMA4B, PPIE, BAG5, SHPK, RAPGEF2, LYG1, CTD-2583A14.11, RP11-115C21.4,
PMAIP1, NKAIN3, RPF1, OFD1P12Y, MPC2, RP11-361F15.5, PCNX2, CDC40, EPG5, ZNF587P1, CRIP2, PABIR3, IQSEC1, GPRIN2, TRBJ1-1, RP11-52B19.10, ELOCP19, BLTP1, GAPDHP75, CALHM4, TSPAN33, MX2, AEN, KDM7A, TIMM9P2,
WDR7, CTD-2370N5.3, KIR3DL3, IQCB1, OR10J8P, GORAB, CYCSP10, RP11-182E14.1, OSTCP5, IMPA1, RGS20, PIGZ, KRT8P50, RPS20P32, ARID4B, RPL12P46, FGFR1, A3GALT2, OR5G5P, DUXAP2, SLC39A10, IK, BAHD1, DDX3P1, CALM2P2,
RP11-340I6.4, AC123900.2, AC016629.7, CEMIP2, ELF1, RP11-526I8.2, RP4-641G12.4, RAB8A, CDCA2, PLAAT4, RP11-508N12.3, BCAS1, EIF1P1, SIRT2, RRN3P2, GPR22, LRPAP1, SLC38A4, BCLAF1P2, EPS15L1, NLRP2, SACK1C, ZNF138, ZC3H8, MDP1

Transcription factor: ZNF318 (zinc finger protein 318)
